GeneRIF Biological Term Annotations
Organism: Homo sapiens
Source: Harmonizome
Statements describing functions of genes distilled from biomedical publications

ASMT, MTNR1A (asmt)
GNB1L, NFKB1, TNF (gbetal)
DCN, EPYC, KERA, LUM, OPTC (epyc; epiphycan. Dermatan sulfate proteoglycan 3 is a member of the small leucine-rich repeat proteoglycan family. This gene is composed of seven exons. It regulates fibrillogenesis by interacting with collagen fibrils and other extracellular matrix proteins. [provided by RefSeq, Jul 2008] (NCBI Entrez Gene Database, 1833))
INS, SLC7A1 (slc7a1; solute carrier family 7 (cationic amino acid transporter, y+ system), member 1.  (NCBI Entrez Gene Database, 6541))
C4A, C4B (rpc4cyp21tnx)
GRB10, INSR, IRS1, IRS2 (irsphosphatidylinositol)
CYP1A1, CYP1A2 (cyp1a11a2)
CD28, CD80, CTLA4, ICOS, SLC44A4, TGFB1 (sctla4)
ERGIC3, MIR490 (ergic3; ERGIC and golgi 3.  (NCBI Entrez Gene Database, 51614))
CACYBP, NEWENTRY, SNRK (snrk; SNF related kinase. SNRK is a member of the sucrose nonfermenting (SNF)-related kinase family of serine/threonine kinases (Kertesz et al., 2002 [PubMed 12234663]).[supplied by OMIM, Apr 2009] (NCBI Entrez Gene Database, 54861))
AGTR1, CCL8 (at1receptors)
RAB1A, SNCA, TNF (hemiparkinsonian)
OGG1, XRCC1 (xrcc1arg194trp)
KCNH1, KCNH2 (apd)
ADRB1, ADRB2, ADRB3, CHRNA7 (betaadrenoceptors)
PRDX1, PSMB7, SRP9 (srp9; signal recognition particle 9kDa.  (NCBI Entrez Gene Database, 6726))
BCL2, VEGFA (chp126)
F2RL1, F3, F7, NFKB1 (tfdependent)
CHUK, EGFR, NFKB1, STAT3 (xanthohumol; A member of the class of chalcones that is trans-chalcone substituted by hydroxy groups at positions 4, 2' and 4', a methoxy group at position 6' and a prenyl group at position 3'. Isolated from Humulus lupulus, it induces apoptosis in human malignant glioblastoma cells. (Chemical Entities of Biological Interest Ontology, CHEBI_66331))
CDX1, CDX4, HOXA10 (cdx4; caudal type homeobox 4. This gene encodes a member of a small subfamily of homeobox containing transcription factors. The encoded protein may regulate homeobox gene expression during anteroposterior patterning and hematopoiesis. [provided by RefSeq, Aug 2012] (NCBI Entrez Gene Database, 1046))
TLR2, TLR4 (male190a)
ACE, AGTR1, CYP11B2, REN (anda)
ECM1, SPAG11B, SPATA19, TEX10, TEX101 (tex101; testis expressed 101.  (NCBI Entrez Gene Database, 83639))
F3, TF (tfexpressing)
CYP1A1, GSTK1, NAT2, NR1I2 (xenobioticmetabolizing)
MMP9, TGFB1 (skitl)
FAAH, NAPEPLD (napepld; N-acyl phosphatidylethanolamine phospholipase D. NAPEPLD is a phospholipase D type enzyme that catalyzes the release of N-acylethanolamine (NAE) from N-acyl-phosphatidylethanolamine (NAPE) in the second step of the biosynthesis of N-acylethanolamine (Okamoto et al., 2004 [PubMed 14634025]).[supplied by OMIM, Oct 2008] (NCBI Entrez Gene Database, 222236))
CSNK1A1, G3BP1, G3BP2, SCARB2, SPRR2B (g3bp2; GTPase activating protein (SH3 domain) binding protein 2.  (NCBI Entrez Gene Database, 9908))
DPYSL3, MYCN, PTGR1 (dpysl3; dihydropyrimidinase-like 3.  (NCBI Entrez Gene Database, 1809))
CANT1, P2RY1, P2RY12 (apyrase)
